microRNA set: negative regulation of B cell activation
Species: Homo sapiens
Database: miEAA, miRPathDB GO Biological process mature

microRNAs (2):
hsa-miR-1179, hsa-miR-127-3p
